Organism: Homo sapiens
Source: Harmonizome dataset GeneRIF Biological Term Annotations
Set type: biological term
Association: gene-biological term associations from literature-supported statements describing functions of genes
Measurement: association by literature curation

Genes (22):
- AR (androgen receptor)
- BDNF (brain derived neurotrophic factor)
- CD200 (CD200 molecule)
- CD34 (CD34 molecule)
- CDSN (corneodesmosin)
- EPO (erythropoietin)
- ESR1 (estrogen receptor 1)
- ESR2 (estrogen receptor 2)
- HSD17B2 (hydroxysteroid 17-beta dehydrogenase 2)
- KRT15 (keratin 15)
- MSRA (methionine sulfoxide reductase A)
- MSRB2 (methionine sulfoxide reductase B2)
- NES (nestin)
- NGF (nerve growth factor)
- NTRK1 (neurotrophic receptor tyrosine kinase 1)
- PTGDS (prostaglandin D2 synthase)
- PTGER2 (prostaglandin E receptor 2)
- PTPN11 (protein tyrosine phosphatase non-receptor type 11)
- RHOB (ras homolog family member B)
- TRH (thyrotropin releasing hormone)
- ULBP3 (UL16 binding protein 3)
- WNT3A (Wnt family member 3A)

Gene list: scalp
The part of the integument of the human head usually covered with hair in both sexes or the part of an animal (as a wolf or fox) corresponding to the human scalp. (BRENDA Tissue and Enzyme Source Ontology, BTO_0001809)
